# NONMMUG014786

Organism: Mus musculus
Source: miEAA, NPInter precursor

microRNAs (3):
- mmu-mir-208b
- mmu-mir-125b-1
- mmu-mir-125a
